Organism: Arabidopsis thaliana
Source: miEAA, miRBase Seed family mature

microRNAs (1):
ath-miR845b

microRNA set: CGCUCUG
